positive regulation of platelet aggregation (GO:1901731)
Mus musculus, miEAA, GO Annotations mature

microRNAs (1):
- mmu-miR-126a-3p
